Organism: Homo sapiens
Source: Harmonizome dataset TISSUES Text-mining Tissue Protein Expression Evidence Scores
Set type: tissue
Association: protein-tissue associations from automated text-mining of biomedical literature
Measurement: association by text-mining

Genes (34):
- CSN1S1 (casein alpha s1)
- CSN3 (casein kappa)
- CSN2 (casein beta)
- LALBA (lactalbumin alpha)
- IGKV1-17 (immunoglobulin kappa variable 1-17)
- EFL1 (elongation factor like GTPase 1)
- MANEAL (mannosidase endo-alpha like)
- CNDP2 (carnosine dipeptidase 2)
- QRSL1 (glutaminyl-tRNA amidotransferase subunit QRSL1)
- FAIM2 (Fas apoptotic inhibitory molecule 2)
- PGA3 (pepsinogen A3)
- PGA4 (pepsinogen A4)
- NLE1 (notchless homolog 1)
- AMPD2 (adenosine monophosphate deaminase 2)
- USP9X (ubiquitin specific peptidase 9 X-linked)
- CXCL3 (C-X-C motif chemokine ligand 3)
- NMS (neuromedin S)
- MCM8 (minichromosome maintenance 8 homologous recombination repair factor)
- MGAM (maltase-glucoamylase)
- CTSD (cathepsin D)
- AFP (alpha fetoprotein)
- LCT (lactase)
- LTF (lactotransferrin)
- CHIT1 (chitinase 1)
- GLS2 (glutaminase 2)
- LYZ (lysozyme)
- XPC (XPC complex subunit, DNA damage recognition and repair factor)
- PTGDR (prostaglandin D2 receptor)
- GFER (growth factor, augmenter of liver regeneration)
- TGM1 (transglutaminase 1)
- NME1-NME2 (NME1-NME2 readthrough)
- CLDN4 (claudin 4)
- PNLIP (pancreatic lipase)
- TSKU (tsukushi, small leucine rich proteoglycan)

Gene set: rennet
1: The inner lining of the fourth stomach of calves and other young ruminants. 2: A dried extract made from the stomach lining of a ruminant, used in cheesemaking to curdle milk. (BRENDA Tissue and Enzyme Source Ontology, BTO_0001168)
